PMC10452344__F1
Homo sapiens, Harmonizome dataset PFOCR Pathway Figure Associations 2024

Influence of microRNAs on the hippo signaling pathway in gliomas (Pathway Figure Optical Character Recognition, )

Study: PMC10452344
Link: https://pfocr.wikipathways.org/figures/PMC10452344__F1.html
Set type: pathway
Association: protein-pathway associations extracted from figures in published literature
Measurement: association by literature curation

Genes (7):
PTPN2 LATS1 PTPN14 YAP1 MST1 TEAD1 NF2
